Organism: Caenorhabditis elegans
Source: Alliance of Genome Resources curated wild-type expression

Genes expressed here (5):
- elt-6 (Transcription factor elt-6): (Nematoda Life Stage, in situ reporter) PMID:11532911
- egl-18 (Putative transcription factor egl-18): (Nematoda Life Stage, in situ reporter) PMID:11532911
- pes-1 (Forkhead box protein pes-1): (Nematoda Life Stage, in situ reporter) PMID:8162851
- hlh-2 (Helix-loop-helix protein hlh-2): (Nematoda Life Stage, immunohistochemistry) PMID:9187144
- cnd-1 (Neurogenic differentiation factor 1): (Nematoda Life Stage, in situ reporter) PMID:18587405

Structure: ABalppapp
embryonic cell
Identifier: WBbt:0005938
Parent terms: is a embryonic cell
